Compounds and their targets, Probes & Drugs
Organism: Homo sapiens
Each line gives the genes, then the name.

GRM1 (allosteric modulator; biochemical pActivity 7.81); GRM5 (biochemical pActivity 8.03) -> PMID20346665C24
GRM1 (allosteric modulator; biochemical pActivity 7.88) -> YM-202074
GRM1 (allosteric modulator; biochemical pActivity 7.8; cellular pActivity 4.8) -> PD050087
GRM1 (allosteric modulator; biochemical pActivity 7.8; cellular pActivity 7.8) -> DM-PPP
GRM1 (allosteric modulator; biochemical pActivity 7.92) -> PMID22266036C12e
GRM1 (allosteric modulator; biochemical pActivity 8.04) -> PMID17064898C29
GRM1 (allosteric modulator; biochemical pActivity 8.15); GRM5 (biochemical pActivity 5.0) -> PMID23084894C9n
GRM1 (allosteric modulator; biochemical pActivity 8.22); GRM5 (biochemical pActivity 5.0) -> PMID23084894C10i
GRM1 (allosteric modulator; biochemical pActivity 8.22; cellular pActivity 8.22) -> PMID19289283C32
GRM1 (allosteric modulator; biochemical pActivity 8.31) -> PMID17929793C11c
GRM1 (allosteric modulator; biochemical pActivity 8.37; cellular pActivity 8.44) -> MK-5435
GRM1 (allosteric modulator; biochemical pActivity 8.44) -> FPTQ
GRM1 (allosteric modulator; biochemical pActivity 8.44; cellular pActivity 6.78) -> PMID17276684C22
GRM1 (allosteric modulator; biochemical pActivity 8.49) -> R214127
GRM1 (allosteric modulator; biochemical pActivity 8.52; cellular pActivity 8.52) -> PMID19289283C22
GRM1 (allosteric modulator; biochemical pActivity 8.54; cellular pActivity 8.54) -> PMID17929793C23e
GRM1 (allosteric modulator; biochemical pActivity 8.66; cellular pActivity 8.66) -> PMID17929793C23h
GRM1 (allosteric modulator; biochemical pActivity 8.6; cellular pActivity 8.6) -> PMID17929793C23c
GRM1 (allosteric modulator; biochemical pActivity 8.85; cellular pActivity 8.85) -> PMID17929793C23i
GRM1 (allosteric modulator; biochemical pActivity 8.85; cellular pActivity 9.06); GRM5 (cellular pActivity 5.63) -> JNJ-16567083
GRM1 (allosteric modulator; biochemical pActivity 8.9) -> JNJ16259685
GRM1 (allosteric modulator; biochemical pActivity 9.05) -> PMID19433355C11q
GRM1 (antagonist; biochemical pActivity 4.16) -> (S)-TBPG
GRM1 (antagonist; biochemical pActivity 4.6; cellular pActivity 4.6); GRM5 (partial agonist; biochemical pActivity 4.3) -> (S)-(+)-CBPG
GRM1 (biochemical pActivity 4.52; cellular pActivity 4.4); GRM2 (biochemical pActivity 4.7; cellular pActivity 4.32); GRM5 (biochemical pActivity 5.6) -> (RS)-4-Carboxy-3-hydroxyphenylglycine
GRM1 (biochemical pActivity 4.6) -> S-(+)-CBPG
GRM1 (biochemical pActivity 4.82) -> PD178012
GRM1 (biochemical pActivity 5.06) -> (±)-LY 367385
GRM1 (biochemical pActivity 5.14) -> PD229321
GRM1 (biochemical pActivity 5.4) -> PD226431
GRM1 (biochemical pActivity 5.43; cellular pActivity 4.19) -> (S)-4-CARBOXYPHENYLGLYCINE
GRM1 (biochemical pActivity 5.7) -> PCCG-4
GRM1 (biochemical pActivity 5.77) -> WAY-233609
GRM1 (biochemical pActivity 5.82) -> PD132784
GRM1 (biochemical pActivity 5.85) -> PD216876
GRM1 (biochemical pActivity 6.2; cellular pActivity 6.2) -> Diazepinone derivative 5
GRM1 (biochemical pActivity 6.68; cellular pActivity 6.68); GRM5 (biochemical pActivity 7.62; cellular pActivity 7.62) -> Diazepinone derivative 1
GRM1 (biochemical pActivity 7.68); GRM5 (biochemical pActivity 6.09) -> PD178153
GRM1 (cellular pActivity 5.18) -> PD186794
GRM1 (cellular pActivity 5.21) -> N-cyclohexylquinolin-4-amine
